Gene list: response to hydrogen peroxide (GO:0042542)
Species: Caenorhabditis elegans
Database: WormEnrichr library GO Biological Process GeneRIF Predicted zscore
Set type: genes predicted for the term from their co-expression with genes already linked to it

Genes (200):
aat-5, abts-3, aex-3, aex-6, aexr-3, amt-3, arrd-17, arrd-6, atln-2, C03H5.6, C26D10.6, cab-1, cah-6, cal-4, camt-1, ccb-1, cdk-14, cdka-1, ceh-18, cest-19, cha-1, ckk-1, ckr-2, clh-2, clip-1,
cmk-1, cpna-5, cpx-2, daf-5, dgk-1, dgk-5, DH11.5, dlk-1, dmsr-1, dmsr-8, dop-1, dop-2, dop-5, dyc-1, dyn-1, eat-4, egl-10, egl-2, egl-21, egl-8, exc-7, exp-2, F07H5.4, F10E7.9, F20D6.8,
F21D12.3, F25E5.16, F28E10.1, F32B5.7, F37A8.5, F54C9.7, F54E4.3, F54G2.1, F58H1.7, flp-1, flp-15, flp-18, flp-9, fmil-1, frm-3, frm-8, gar-2, gbb-1, gbb-2, gfrl-1, glb-24, glb-25, glc-3, gpa-7, gpcp-1,
H01G02.3, H10E21.5, hda-4, hif-1, ida-1, ilcr-1, inx-1, jip-1, jph-1, K05F1.6, K09E9.4, kcc-2, kcnl-1, kin-1, kin-2, klp-4, kvs-3, lec-3, lev-10, lgc-39, lgc-56, lge-1, lim-9, lin-14, madd-4,
marc-5, mec-18, mfsd-6, mpz-1, ncs-2, ncx-4, ndrr-2, nep-11, nep-21, nep-26, nhr-1, nhr-40, nlg-1, nlp-1, nlp-13, nlp-14, nlp-18, nlp-8, npr-2, npr-7, nrsn-1, nrx-1, nssp-60, nssp-70, olrn-1,
pde-1, pde-3, pde-4, pdf-1, pdfr-1, pghm-1, pitp-1, plc-1, pll-1, prhg-1, ptl-1, ptp-3, qui-1, R02F11.2, R13H4.5, rab-3, rbf-1, rgs-6, rhgf-1, rig-3, rimb-1, rpy-1, saeg-1, sbt-1, seb-3,
sem-4, shl-1, sipa-1, slo-1, slo-2, snt-4, srsy-2, sue-1, syd-1, T07F12.4, T12A7.2, T13H5.1, T28D6.4, T28D6.5, tax-6, tba-5, tbc-16, tmc-1, tom-1, tpa-1, trk-1, trp-2, twk-17, tyra-3, unc-1,
unc-10, unc-103, unc-104, unc-13, unc-14, unc-18, unc-2, unc-36, unc-41, unc-43, unc-49, unc-58, unc-64, unc-7, unc-73, unc-79, unc-80, unc-9, VM106R.1, W05H12.1, xbx-5, Y54G2A.26, ZC581.9, zig-5, ZK265.7
